Organism: Homo sapiens
Source: Harmonizome dataset Pathway Commons Protein-Protein Interactions
Set type: interacting protein
Association: protein-protein associations from low-throughput or high-throughput protein-protein interaction data
Measurement: association by data aggregation

Genes (28):
- ABCA1 (ATP binding cassette subfamily A member 1)
- BAG5 (BAG cochaperone 5)
- BEND4 (BEN domain containing 4)
- BTBD10 (BTB domain containing 10)
- CCT3 (chaperonin containing TCP1 subunit 3)
- CCT4 (chaperonin containing TCP1 subunit 4)
- CCT5 (chaperonin containing TCP1 subunit 5)
- CCT6A (chaperonin containing TCP1 subunit 6A)
- CD81 (CD81 molecule)
- CTNNB1 (catenin beta 1)
- CUL3 (cullin 3)
- DLST (dihydrolipoamide S-succinyltransferase)
- EEF1A1 (eukaryotic translation elongation factor 1 alpha 1)
- EEF1A1P5 (eukaryotic translation elongation factor 1 alpha 1 pseudogene 5)
- H4C6 (H4 clustered histone 6)
- MAD1L1 (mitotic arrest deficient 1 like 1)
- MAD2L1 (mitotic arrest deficient 2 like 1)
- PFN1 (profilin 1)
- PHLDB2 (pleckstrin homology like domain family B member 2)
- RPS11 (ribosomal protein S11)
- RPS27 (ribosomal protein S27)
- SORBS3 (sorbin and SH3 domain containing 3)
- TERF1 (telomeric repeat binding factor 1)
- TGFBR1 (transforming growth factor beta receptor 1)
- TUBA1A (tubulin alpha 1a)
- TUBA1C (tubulin alpha 1c)
- TUBB (tubulin beta class I)
- UBC (ubiquitin C)

Set: DLG5
discs, large homolog 5 (Drosophila). This gene encodes a member of the family of discs large (DLG) homologs, a subset of the membrane-associated guanylate kinase (MAGUK) superfamily. The MAGUK proteins are composed of a catalytically inactive guanylate kinase domain, in addition to PDZ and SH3 domains, and are thought to function as scaffolding molecules at sites of cell-cell contact. The protein encoded by this gene localizes to the plasma membrane and cytoplasm, and interacts with components of adherens junctions and the cytoskeleton. It is proposed to function in the transmission of extracellular signals to the cytoskeleton and in the maintenance of epithelial cell structure. Alternative splice variants have been described but their biological nature has not been determined. [provided by RefSeq, Jul 2008] (NCBI Entrez Gene Database, 9231)
Link: http://www.ncbi.nlm.nih.gov/gene/9231
